GO term: peripheral T cell tolerance induction
Species: Mus musculus
Database: Gene Ontology annotations
Description: Tolerance induction of T cells in the periphery, in this case, any location in the body other than the thymus.
Identifier: GO:0002458
Synonyms: peripheral T lymphocyte tolerance induction; peripheral T-cell tolerance induction; peripheral T-lymphocyte tolerance induction
Parent terms: is a T cell mediated immunity; is a peripheral tolerance induction; is a T cell tolerance induction
Aspect: biological process
Evidence codes: IBA biological aspect of ancestor; IDA direct assay

Genes annotated directly (1):
- Aire (autoimmune regulator): involved in, IDA PMID:23993652; IBA
